Organism: Caenorhabditis elegans
Source: Gene Ontology annotations
Aspect: molecular function
Evidence codes: IBA biological aspect of ancestor; IEA electronic annotation

Genes annotated directly (2):
- K07A1.15 (Sm domain-containing protein): enables, IBA
- C49H3.4 (Sm domain-containing protein): enables, IEA; IBA

GO term: U7 snRNA binding
Binding to a U7 small nuclear RNA (U7 snRNA).
Identifier: GO:0071209
Parent terms: is a snRNA binding
